Fanconi anaemia nuclear complex
Arabidopsis thaliana, Gene Ontology annotations

A protein complex composed of the Fanconi anaemia (FA) proteins including A, C, E, G and F (FANCA-F). Functions in the activation of the downstream protein FANCD2 by monoubiquitylation, and is essential for protection against chromosome breakage.

Identifier: GO:0043240
Synonyms: FA complex; FA core complex; FA nuclear complex; Fanconi anaemia complex
Parent terms: is a nuclear protein-containing complex
Aspect: cellular component
Evidence codes: IBA biological aspect of ancestor; IEA electronic annotation

Genes annotated directly (3):
- AT4G29560 (fanconi anemia group E protein FANCE protein): part of, IEA; IBA
- AT5G65740 (zinc ion binding protein): part of, IEA
- AT5G44010 (fanconi anemia group F protein (FANCF)): part of, IEA; IBA
